Organism: Homo sapiens
Source: Gene Ontology annotations
Aspect: biological process
Evidence codes: IEA electronic annotation; ISS sequence or structural similarity

Genes annotated directly (3):
- FLT3 (fms related receptor tyrosine kinase 3): involved in, ISS
- LIG4 (DNA ligase 4): involved in, ISS
- SOX4 (SRY-box transcription factor 4): involved in, ISS; IEA

GO term: pro-B cell differentiation
The process in which a precursor cell type acquires the specialized features of a pro-B cell. Pro-B cells are the earliest stage of the B cell lineage and undergo heavy chain D and J gene rearrangements, although they are not fully committed.
Identifier: GO:0002328
Synonyms: pro-B lymphocyte differentiation
Parent terms: is a lymphoid progenitor cell differentiation
